# hard palate development

Organism: Canis lupus familiaris
Source: Gene Ontology annotations
Aspect: biological process
Evidence codes: IEA electronic annotation

The biological process whose specific outcome is the progression of the hard palate from an initial condition to its mature state. This process begins with the formation of the structure and ends with the mature structure, whatever form that may be including its natural destruction. The hard palate is the anterior portion of the palate consisting of bone and mucous membranes.

Genes annotated directly (2):
- SOX11 (SRY-box transcription factor 11): involved in, IEA
- FOXE1 (forkhead box E1): involved in, IEA

Identifier: GO:0060022
Synonyms: palatum durum development
Parent terms: is a animal gross anatomical part developmental process; part of secondary palate development
